microRNA family: miR-455-3p.1
Species: Mus musculus
Database: TargetScan Mouse
Method: predicted from conserved seed matches in 3' UTRs; 8mer sites are usually the strongest, then 7mer-m8 and 7mer-A1

Predicted targets whose best site is 7mer-1a (40):
Arhgap35, Atp2b1, Cdc42se1, Cdk17, Cdk19, Chst11, Dnajb1, Epm2aip1, Etv6, Fzd10, G3bp2, Galnt7, Grb10, Itgb1, Kcna2, Kif5a, Kmt2a, Kpna6, Lcor, Lhx8, Loxl4, Maf, Mfsd2a, Mga, Pitx1,
Prss8, Pwwp2a, Rabggta, Samd5, Scn2b, Sox12, Spg21, Tmem64, Tob1, Tpt1, Tsg101, Wnt2b, Zc3h10, Zfhx4, Zfp462

Predicted targets whose best site is 7mer-m8 (162):
Ago4 Tmem126a Mrto4 Cltc Iars2 Ubiad1 Jpt1 Id2 Kpna3 Il1rapl1 Pik3r1 Fam53c Vsnl1 Nlgn3 Scrt2 Septin6 Zfp12 Arhgef12 Anp32b Iqgap1 Slc35f1 Stox2 Parp6 Pfn4 Hdac2
Tox3 Tor1b Kalrn Ten1 Brpf1 Tenm3 Lpar2 Bmpr1a Etv1 Fam168b Nrxn1 Dnajb14 H13 Gmeb1 Pcdh9 Bace1 Yipf5 Pym1 Snx2 Mospd1 Lypd3 Osbpl8 Ccdc117 Socs7 Aak1
Vwa5b1 Nemp2 Ppp1r10 Lmo4 Sfxn5 Slc25a45 Cul3 Reep1 Ago2 Arih1 Spr Csrnp1 Vgll4 Pak2 Gldc Rnf185 Mtx2 Kdm5b Cdkn1a Atxn7 Sall1 Ccdc85c Brat1 Spata2 Mepce
Tln2 Paqr8 Dyrk2 Tle4 Dynll2 Trim3 AI661453 Klhl24 Pcbp2 Kmt2c Prr7 Ss18 H2az1 Zfp36l1 Abcf3 Mafg Prr5l Smad2 Zbtb20 Ints13 Sfn Sfpq Plagl2 Sesn2 Gpd2
Eif4e Cbln2 Spry1 Otub2 Cpne4 Pnkd Bcl9 Dmap1 Cish Camk2n1 Plekhg3 Cdon Ephb1 Ppp2r2a Soat2 Bax Atp8a2 Scube2 Ptprr Hspg2 Tmem62 Nr2f2 Cacna2d2 Kremen2 Pcif1
Trim46 Tmed10 Smtn Josd1 Set Txnl4a Ednra Fndc5 Grik2 1110002E22Rik Arhgap32 Foxp2 Leng8 Arx Zfyve1 Naa30 Runx1t1 Fbxo45 Rpap1 Tacc2 Fam184a S100pbp Rgp1 Tcf7l1 Bcorl1
Cbll1 Kcnj4 Cdc37l1 Fbxl15 Mpp2 Dnmt3a Afg1l Fnbp1l Ubfd1 Btg2 Armc8 Nup153

Predicted targets whose best site is 8mer (153):
Bag3 Abcc6 Pou3f3 Sox6 Rere Dgki Imp3 Dlg4 Slc25a3 Zswim6 Nfib Polr2i Sar1a Suv39h1 Gtf3c2 Sap130 Lhx2 Ccr3 Prr16 Ppfia3 Pax6 Map3k1 Arap3 Stk17b Wdr26
Cox6c Sptb Traf1 Klk5 Psca Cacna1s Prelp Fam219a Cfap97d2 Medag Prokr2 Zfp449 Fnbp1 Arrb1 Zfp395 Amd1 Gle1 Atxn7l3 Colec12 Crebzf Mxd4 Pum2 Ankrd9 Ntng1 Rmnd5a
Insyn2b Hfm1 Slc9a5 Ddi2 Emsy Hoxc4 Brinp2 Map2k3 Greb1 Glcci1 Enah Calr Map1a Nln Gtpbp1 Gdap1l1 Gabarapl2 Fbxo42 Tcf7l2 Cnot6 Gatb Pnpla6 Rab43 Efnb3 Gm28635
Tesk2 Myo6 Tafazzin Tcf7 Ube2q2 Gabbr1 Trim36 Mob2 Itga1 Trak2 Slc12a2 Trit1 Ncf1 H2ax Dtna Vcam1 Gprin3 Qrfp Dcun1d1 Zfp831 Soat1 Ptpn9 Ndufa2 Dazap1 Ctnnd1
Ei24 Fgf9 Hsf1 Rtn4 Fmnl2 Gabpb1 Pla1a Trim24 Tenm4 Ppargc1b Usp2 Ank3 Traf4 Ywhah Lime1 Phf7 Phb1 Smg1 Tmed7 Rab35 Brd7 Ccnj Acan Ssr1 Robo1
Nr2f1 Tardbp Igf2bp1 Tusc2 Zbtb18 Nrep Hif1an Rtl3 Vps18 Ubald2 Mcm6 Mycbp2 Cdx2 Rtcb Nol4 Pnck Ssr3 Rsc1a1 H6pd Golga1 Taf13 Esco1 Stk40 Nfkbid Susd1
A130010J15Rik Vezt Ube2h
